childhood astrocytic tumor
Homo sapiens, Alliance of Genome Resources disease annotations

Identifier: DOID:3079
Synonyms: juvenile astrocytoma; pediatric astrocytoma
Parent terms: is a malignant astrocytoma
Evidence codes: IAGP association of genotype and phenotype

Associated genes (1):
- RTEL1 (regulator of telomere elongation helicase 1): implicated, IAGP PMID:26014354
